Organism: Homo sapiens
Source: Enrichr library BioPlex 2017
Set type: proteins that physically interact with the named protein or belong to its complex
Resource: http://bioplex.hms.harvard.edu/

Genes (12):
IMPDH1, LITAF, MATN4, MBLAC2, MX1, NDUFS7, NRP1, RBFOX2, SLC2A12, TMEFF1, TMEM128, VCAM1

Gene set: BCS1L
